# Fam175b

Organism: Mus musculus
Source: miEAA, miRTarBase mature

microRNAs (2):
mmu-miR-301b-3p mmu-let-7b-5p
